Organism: Homo sapiens
Source: Enrichr library Rummagene kinases
Set type: gene sets mined from supplementary tables of open-access papers
Resource: https://rummagene.com/

Genes (99):
ACVRL1, AGT, BID, BIRC5, BTK, CCL11, CCL13, CCL19, CCL2, CCL20, CCL28, CCL8, CCR7, CD1D, CD209, CD22, CD4, CD48, CD79A, CD79B, CDK4, CHGA, CHGB, CHP2, CMKLR1,
CMTM8, COLEC12, CSF1, CSF2RB, CSRP1, CXCL1, CXCL12, CXCL2, CXCL3, DES, EDN3, EDNRA, EREG, FABP4, FABP6, FAM3D, FCGR2A, FCGR2B, FCGR2C, FGF2, FGFR4, GHR, GREM2, GUCA2A, HMOX1,
IL10RA, IL16, IL1RN, IL6R, IL6ST, INHBA, INSL5, LCN12, LEPR, LIF, LTB4R, MASP1, MIF, NGFR, NPR1, NPR3, NR3C1, NRP2, OLR1, PDF, PI15, PIK3CD, PIK3CG, PIK3R5, PLAU,
PLCG2, PLXNA2, PLXNA3, PRKCB, PTGDS, PTGER3, PTGER4, PTN, PTPRC, RSAD2, S100B, S1PR1, SAA1, SAA2, SECTM1, SEMA3G, SEMA6D, SLC11A1, SOS2, TAFA5, TG, TLR1, VEGFA, VIP

Gene list: PMC8299306-Data Sheet 1.docx-0-IR-DEGs 1 INSR
Study: PMC8299306
